# AEBP2 (AE binding protein 2)

Organism: Homo sapiens
Source: ChEA3, Enrichr query co-occurrence library
Content: the 300 genes that most often appear with the factor in gene lists submitted for enrichment analysis

Co-occurring genes (298):
NCOA3, HOOK2, BHLHE40, PDPK1, HOOK1, LRIG1, PXDN, FOXP1, CTDSP2, PIK3R1, TBL1XR1, ZFP36L1, JARID2, EGR1, TRAF3, HHAT, MBNL1, PITRM1, CHD9, CDKN1A, ETNK1, FLNB, KLF6, ARID5B, LPP,
POLR1G, TCF7L2, CHD6, AFF1, NR3C1, HNRNPU, SLC38A2, BTG1, LCOR, ZFHX3, IRF2BP2, AURKB, AFF4, ZMYND8, HIF1A, SGK1, SRCAP, MYC, DUSP6, NFIA, TEAD1, BBX, NLRP6, FOXO3, SMARCA2,
CELSR1, NRIP1, AHNAK, DST, ARRDC3, KLF4, WNK1, DDIT4, RORA, TET2, FOS, PRNP, ARID1A, BRWD1, NFIB, MED13L, ETS1, PTEN, EFNA2, JUN, PHIP, FNDC3B, ZBTB10, CDK6, RBPJ,
ATXN1, SP3, FOSL2, CHD7, ARID1B, ZFP36L2, SKIL, FEM1C, KIF5B, CISD2, PLK2, PRKCSH, DDR2, KLF3, TLE4, DHX15, BPTF, TGIF1, RBMS1, NFAT5, TNS3, NEDD4L, ENAH, ATP2A2, DUSP12,
DLEC1, RTN4, FOXN2, TRPS1, AKAP12, MYCBP2, MYO10, BRIP1, PIGU, CCND2, WSB1, SLC38A1, EEA1, KLF9, MAP4K4, ETV6, PKN1, ID2, CLIC4, ERBIN, IGF1R, DNPEP, CHD2, ANK3, FOXN3,
SPAG9, ASAP1, CAMK2D, CITED2, PPP1R12A, TRIB1, RUNX1, TFRC, MAP3K1, CD44, PAPOLA, DYRK1A, ATRX, EIF1, FNDC3A, SMAD7, IVNS1ABP, RYBP, GNPDA1, MYH9, PTP4A3, HIVEP2, MBNL2, ARID2, INSL6,
SGMS1, JMJD1C, NUFIP2, RREB1, CHD1, PTP4A1, NIPBL, MTDH, MCM2, SLC4A7, ALCAM, ABLIM1, ZEB2, DPYSL2, REEP3, CERS6, SUZ12, ROCK2, BTG2, CREB1, PDS5B, UTRN, NCOR2, PCMTD1, SULF2,
TGFBR2, IRS2, ATF7IP, NAV2, ARHGAP5, YWHAZ, SMIM29, BMPR2, ZNF292, TMPO, SERBP1, MDM2, ZNF148, NABP1, TNPO1, PDE4D, USP25, JUNB, ZBTB44, ITM2C, TSC22D1, CD2AP, SATB1, WAC, GSE1,
SLC39A10, FBXW7, IL6ST, ATL2, PABPC1, CELF2, JAG1, ID3, HOOK3, BCLAF1, CPEB2, SMAD3, SYNCRIP, ZMIZ1, EPRS1, OTUD4, CDK17, TNRC6B, ZBTB20, PMEPA1, PFKFB3, CNN3, RERE, MARCKS, SCAF11,
ANKRD12, VEGFA, PBX1, NFE2L2, KMT2C, CRIM1, KIAA1217, TJP1, OSBPL8, ARL4C, STAT3, PLEKHA5, PHF3, MEF2A, DYRK2, ENC1, RICTOR, GADD45A, ETS2, GLS2, POLR1B, CCN1, MACF1, MLF2, CD47,
NFKB1, MAN2A1, SPRED1, PTBP2, TCF12, AZIN1, ZEB1, ADGRL2, CLOCK, DDX3X, SOX4, GATD3, CCN2, OXR1, MORC3, ARHGAP12, PTPN12, FRMD4A, HIPK3, BCL2L11, PLPP3, PSAT1, ZFAND5, NUCKS1, PPP3CA,
SMARCA5, CPEB4, BCL6, AKAP13, TOP1, LPAR1, TLK1, ABCA1, ACTN1, HSP90AA1, TRIO, XPO1, HECA, RAD23B, GTF2I, ACTB, DDX21, CDC42EP3, NEK7, BAZ2B, ANKRD17, TLE3, VIM
